# focal adhesion assembly

Organism: Gallus gallus
Source: Gene Ontology annotations
Aspect: biological process
Evidence codes: IBA biological aspect of ancestor; IDA direct assay; IEA electronic annotation; ISS sequence or structural similarity

The aggregation and bonding together of a set of components to form a focal adhesion, a complex of intracellular signaling and structural proteins that provides a structural link between the internal actin cytoskeleton and the ECM, and also function as a locus of signal transduction activity.

Genes annotated directly (4):
- CORO2B (coronin 2B): involved in, IBA
- CTTN (cortactin): involved in, IBA; ISS
- FN1 (fibronectin 1): involved in, IDA PMID:6178746
- THY1 (Thy-1 cell surface antigen): involved in, ISS

Genes annotated directly: involved in, IEA (11):
THSD1, ACTN2, SRC, PTPRK, FERMT2, BCR, WHAMM, RCC2, PEAK1, PIP5K1A, CDH11

Identifier: GO:0048041
Parent terms: is a cell-substrate junction assembly; part of cell-matrix adhesion
